# shell

Organism: Homo sapiens
Source: Harmonizome dataset GeneRIF Biological Term Annotations
Set type: biological term
Association: gene-biological term associations from literature-supported statements describing functions of genes
Measurement: association by literature curation

Genes (10):
- CRYAB (crystallin alpha B)
- PSAP (prosaposin)
- PLG (plasminogen)
- CARTPT (CART prepropeptide)
- PML (PML nuclear body scaffold)
- CALB1 (calbindin 1)
- VIPR2 (vasoactive intestinal peptide receptor 2)
- TIE1 (tyrosine kinase with immunoglobulin like and EGF like domains 1)
- DRD2 (dopamine receptor D2)
- SP100 (SP100 nuclear body protein)
